Set: FOXB1
Organism: Homo sapiens
Source: Harmonizome dataset JASPAR Predicted Human Transcription Factor Targets 2025
Set type: transcription factor
Association: target gene-transcription factor associations predicted using known transcription factor binding site motifs
Measurement: association by computational motif search
forkhead box B1.  (NCBI Entrez Gene Database, 27023)
Link: https://ncbi.nlm.nih.gov/gene/27023

Genes (2500):
ZNF430, CHRM2, CST8, H4C15, CNKSR2, PPP4R4, SPECC1L, KCNRG, UBXN2B, EIF4A1, DPF2, CTSC, PPP1R42, MYRFL, CYBB, GNA15, H3C7, OR4C6, MMP25, NAALADL2, BORCS7, USP14, ORAI1, LDB2, BUB1B-PAK6,
NUP214, VWA5A, OR11H4, COPS5, SPAG1, NBPF6, COPS2, TRPC1, SLC39A10, PPARGC1B, PRKCG, GOT1L1, TRNAU1AP, TCTN2, PRKG2, MAP2K5-DT, TRIM51G, B3GNT6, KLF5, OR5K3, DAB2, JADE3, OR2AK2, NRBP1, PCBP2,
DEFB127, RNF7, OR2L3, OR2L2, API5, TRMT9B, SKOR1, MCOLN2, CHD3, CALHM5, PTCHD4, MAGEA9, OR8U1, ZKSCAN3, MTO1, CGAS, GALNT5, CDC73, MEN1, EHF, SLCO1B1, FXR1, TLCD3B, NAA38, GRM3,
RB1CC1, SETBP1, CRIPTO3, CLEC4G, SPATA18, ASDURF, ZNG1E, BCAS3, ITGA10, GALNTL5, DRC2, MTX2, TTC1, RGS9BP, TRIM15, CD55, SUCNR1, IFNA7, ADAMTS15, ADH7, IFNA16, H2BC4, SLC38A1, OR4P4, TCEAL1,
PGBD1, PCDHA5, FGF12, OR6C76, ZNF561, PLA2G4A, LUC7L3, KERA, SPMIP7, MRPL37, KLRC2, IFNA21, OR11H7, CRB1, FBXL5, ZBED11, IGFL4, OR8H3, TSPAN19, PIF1, HTN1, OR5B12, TOMM22, OR4S1, LRRC31,
CYP7A1, TMPRSS11A, HTR1F, ICOS, SERPINI2, SCYGR1, GTF2I, MAGEA8, FBN2, MED21, CTLA4, SCNN1B, ADAM28, ERICH2, PCDHGA5, LRRIQ1, CDH19, GLYAT, ZSCAN2, NT5C1B-RDH14, OR6C3, OR4L1, F13B, CR2, ARMCX5-GPRASP2,
TXK, OR6Y1, ABCA10, PMEL, CP, CAVIN4, EFCAB13, SDHC, PCDHA1, NLRP12, TARP, CD160, DUS2, GSTO1, MBNL2, IFNW1, PPP1R15A, OR5D14, PLEKHH2, EBLN1, NFAT5, RTL3, SMG8, RGS21, NFATC4,
PRR23D2, PCDHA11, LIPH, MBTPS2, VTA1, IRF2-DT, KRTAP20-4, KRT222, OR2L5, EYS, UTP20, ANXA10, FRRS1, UGT2B10, MAGED2, ABCB1, MMP8, TCEAL6, A1CF, AMY2B, SUOX, SLITRK6, NOX1, TMEM225B, ADAMDEC1,
RGS1, DSCAM, OR5D13, OPN1MW3, NPEPL1, SUMO4, SLCO1B3, SCN3A, PLEKHA5, ALOX5AP, ASB4, OMG, PTRH2, DEFB112, CEP97, ZIM3, BMP2, CLDN23, AMTN, CLIC4, PALD1, TAX1BP1, OR1R1, OCRL, FMO4,
TNFSF8, ALG13, ZNF750, KANSL1, FOXG1, ENAM, IFNA17, ASPM, GJA9, OPN5, IFNA4, KLF7, MAGED1, OS9, BTN3A3, DEFB131B, NXPE4, OR6C75, ZNF705A, CNNM1, TSHB, TCEAL2, TP63, SLC9C1, CLEC1B,
TRIM64, NDUFA8, CCR2, CD163L1, ZNF543, NFKBIZ, MGAT4C, ARHGEF33, AGR3, SH3RF2, OR5M3, OR4F17, BPNT1, TMPRSS11F, ZNF546, ADGRL2, EXOC1, LRRC19, BABAM1, CCNI2, TRIM43B, CRYGS, CD1E, OR2T33, OR1L8,
TRHDE, SLC22A9, CRISP3, SPINK5, DNTT, PLN, EPG5, MLST8, TMEM98, COQ10A, SDHAF1, UGT2A1, COMMD10, RPGRIP1, SOSTDC1, EVI2B, OR4A15, IFNA14, ECSIT, IFNA13, OR4K13, EEF1A1, BPY2C, UFL1, ASB17,
SLC26A7, OR2T12, POU5F1, PCDHGB7, OR2M3, ANO3, PDHA2, CARD6, DDX56, INPP4A, OR10A7, COL19A1, SPACA3, HIVEP2, OR14C36, RNLS, SSR3, GNAT3, SLC44A5, OR5K4, PPM1B, DYNC1I2, MS4A12, ZNF484, TMPRSS11D,
MBD3L5, OR5T2, ZFP69, FEM1C, GRAMD2B, GPR22, OR52E5, GLYATL3, OR2L8, AADAC, CYLC1, PCDHA8, PPDPFL, UGT2B7, DEFB131A, ARHGEF18, SPMIP2, ZYG11A, DLC1, OR2M2, SLC7A9, FCAR, DAOA, MYLK4, OR6K3,
PCDHA2, GOLGA1, CRYAB, OMD, OR14A16, OR4K14, KRTAP22-2, CC2D2B, FOXR1, SLC9A9, CHMP7, MUC19, GPR34, P2RY14, HTN3, STARD3NL, OR5D3, TAAR9, TAS2R10, LIPF, LIPM, ZNF573, LYZL1, SLC22A10, NHLH2,
OPRPN, TRAPPC3L, XIRP2, OPN3, MRPL30, NEUROD6, CLCA4, YIPF4, GUCY2D, MCTS1, TMIGD3, INTS6L, NDRG1, PLPPR2, PKD1L2, IQCJ, ARL4D, ZNF691, ZNF136, CCDC54, ULBP2, CSN1S1, OR11H1, OR11H12, NUPR2,
ZDHHC4, OR51A7, OR4B1, TMEM236, SLC9A1, ITGAX, EIF2S3B, PSMA6, KLRC4-KLRK1, CD3E, KLHL6, FABP9, OR5L1, CCDC177, OR4K17, ZBTB44, OR2G6, AKR1C1, IL15, TAAR1, NPVF, PCDHA13, HS6ST2, NXPE2, H2AC11,
AP1AR, OR5AR1, SLCO1C1, TATDN3, IARS2, STATH, RNF114, TRO, CATSPERB, DTX2, RGS18, FDCSP, TLR7, DHRS9, ARID1B, PGAP6, PRCP, CYP4A22, OR4K1, TP53I13, TRPA1, ZNG1F, TBC1D19, CHIA, TENT2,
OR14J1, SEC24A, HSFY2, MYL1, MYCT1, OR6C65, SLC39A8, MRPS30, IFNA8, ABCA9, DEFB107B, FPGT-TNNI3K, YY2, PLS1, KPNA2, OR2T3, BCO2, PCDHA6, ARL13A, MROH9, LRRC70, PPP1R3A, OR4K2, GCNT3, PCDHA3,
OR51M1, CRISP1, OR2B2, SLAMF7, CREB5, OR1Q1, FAM47C, ST6GALNAC3, KDM3A, TTC39C, OR8H2, OR10G8, GBP2, GLMN, MMP7, UBAP1L, PTP4A1, CEACAM21, UGT2A3, ANTXR2, HSFY1, LRP12, EFCAB3, DOP1A, UGT2B4,
SLC25A46, PXDNL, ZNF397, GRIK5, OR8U3, ACE2, OR8H1, BMX, TMLHE, CD200R1, TECRL, UBE4B, NOX4, OR8K1, PABPC3, SYTL5, CIBAR1, OR5M1, CDK8, PTHLH, MED6, NOX3, OR6A2, MUC15, TAS2R20,
TEX101, FAM13B, OR4M2B, ASB15, FMC1-LUC7L2, EID1, THSD1, CRLF2, SLU7, OR14K1, IL36RN, STEAP2, SAMD9L, PDHX, LRRC52, GPR65, OR5F1, SPINT4, P2RY10, KCTD3, SLC35E3, ERMN, GYPE, DEFB125, METAP2,
KRT40, CPA4, OR51T1, OR10K2, WASHC4, PRL, OR6C1, OR51A4, OR5T3, KRTAP13-1, LONP2, ST3GAL4, AGPAT5, FASLG, OR2W1, MRPL47, NDUFB5, MSH5, CD300LG, ADAM7, IDO2, TMT1A, KCTD18, CCL23, UBQLN2,
FRMD7, CEP15, TM6SF1, SLC16A4, PIK3C2G, APOL5, ECM1, EXO5, FUNDC2, GZMK, KRTAP19-1, COL28A1, TRIM28, MYPN, NMBR, ACVR1B, KRT28, CARD18, VN1R5, SPATA21, VN1R1, CFAP36, EIF3C, DUT, RYR1,
DRD3, IFNA10, PCDHA10, UGT2B28, AZGP1, KLHL41, LMO3, STX19, NEIL1, OR4C13, OR52P1, SCAF1, RPL13A, POLR1E, TFAP2D, ZBBX, KLHL4, UGT2A2, MRLN, SCG2, SRPRB, KLRF1, CHEK1, SNTN, ZBTB10,
RNASE3, OR2A14, RERGL, VDAC2, OR8J2, KRTAP2-2, MAGIX, CDCA4, C1QTNF7, PCNX4, TMPRSS11E, MAGEB18, RPL11, CSTA, MTHFD2L, ARHGEF26, SMIM19, SPINK13, TAF5, UGT2B15, STK35, KRTAP19-3, SSU72L3, ATF6, FOXK2,
SETD9, CROCC, CLDN10, TMEM272, THEMIS, LUM, OR10J1, HLA-DQA2, SOCS4, TMPRSS15, ADGRL4, PPT1, DEFB126, OR13D1, CASP8, OR4A5, OR2G3, CFH, RXFP2, OR52N4, OR6C68, HJV, MEF2C, TIMD4, NUTM2G,
PP2D1, C1QTNF1, THG1L, PDE8B, COL4A6, COL4A5, BCL11B, APELA, CABLES1, PCDHGA11, OR2D3, SSU72L5, MPZ, SELENOP, SNX31, PCDHGA12, HYLS1, WDR41, OR8K5, FSTL5, NUBP2, SEPTIN14, PMS2, RBMXL2, OR4C16,
OOSP2, OR8A1, OR12D1, LMOD2, UFC1, RPP30, PTX3, OR5H2, SKA1, TRIM59, HEPACAM2, STK31, FGB, HBB, ADPRH, OR9Q1, IFIT1B, OR5M11, POU1F1, RPL21, OR4Q3, SMIM10, NCOA7, SULT1E1, HEMK2,
NSRP1, EPYC, PZP, CFAP126, NLGN4X, PPP1R2B, OR56B4, ST6GALNAC5, OR4S2, RFPL4A, SCN9A, EEF1AKMT4-ECE2, OR2T5, AKR1C4, POU2AF2, AREG, SYNPO2, PRAMEF26, RAP1B, GJA10, OR8J1, CLCA1, PLGLB1, RPS6KA6, C1S,
NPIPB11, DCAF8L2, SLC71A1, NAALAD2, JCHAIN, BMP10, DYTN, DEGS1, SCN2A, OR5D16, TAF13, NPIPB12, CD83, CD69, HPGDS, SEC61A1, DUSP19, CD1C, OR4E2, WFDC10A, GNAO1, IL2, SPTA1, CRNKL1, PTTG1,
RNGTT, OR5P3, CCDC60, KDM4F, ZNF679, KRTAP19-6, IL17F, AASDHPPT, HPRT1, CALCRL, TUSC3, LARP7, ERCC4, MIX23, OR10AG1, MUL1, WDR36, LINC02762, GPD1L, ZNF532, XAGE2, SLC18A1, OR5T1, SPATS2L, GULP1,
DYNLT5, CAPNS1, SERPINE3, DRICH1, ARMH3, FTO, CFAP206, CCDC172, CDK1, IFNA5, CRLS1, IFI16, PTPMT1, VAPB, NFKB2, OR6C2, NCK2, UTP14A, AGTR2, HIPK1, MAP3K4, BEND2, LRRC30, AKAP14, OR2L13,
HADH, SFI1, VGLL1, PRRG4, OTOL1, MALRD1, DUXB, ADAM21, COX16, SYNJ2BP, SYNJ2BP-COX16, SLC16A12, OR6C70, ARID5B, IL22RA2, ZNF613, UBN2, CEACAM18, GNG11, EXTL3, TSGA13, MS4A2, SF3B2, OR4K15, NBPF19,
OR9K2, SLC7A8, KRTAP20-3, INPP1, NCMAP, CTNNBL1, OR52N1, PEX11G, SRFBP1, HECTD2, KCNJ16, ACSL5, OR4C3, DDHD2, RHOH, TAF11L11, SLC5A7, DPPA2, ADAM20, PBOV1, OR52J3, CFAP300, FBXO28, FAM246B, OCEL1,
DACT1, INSIG2, CCT2, IER3, KRT20, DMAC1, ZNF451, ANKRD55, IL21, OR4C15, ZCCHC13, PCDHGC4, SLC22A5, S100PBP, SPINK1, CSTL1, OR52B2, DNAAF4, HSD17B6, TAFA3, OR5AC2, CUBN, MYH8, NIPSNAP3A, MON1B,
TRIM43, OR8J3, SPIN2A, VRK1, IFNL2, ZNF572, C1D, TEX50, COBLL1, VPS25, NME7, BLZF1, CD226, ICE1, SFRP4, GLE1, ACY1, MED23, ENPP3, UTRN, CT83, SLC15A5, TRIM49C, SYNGAP1, CARHSP1,
GTF2H2C, SYT1, MOV10, C8A, ZCRB1, CXXC4, IMPG1, DDX53, COPS8, KCNK2, FAABTP, SLC6A4, ZSCAN16, SPDYA, NDUFAF5, FAM47B, RGL4, OR5I1, CASQ2, MYADML2, OR5B3, OR6C6, PRR32, TLR6, LRRK2,
TAAR8, RNASE8, ZFAND2B, TTR, VPS72, ZBED6, ZC3H11A, RTN4IP1, ZNF84, SMCO3, SLC60A2, NUDT13, KLRK1, TNIP3, ZSCAN5B, OR6C74, ZFP42, UTS2, THSD4, KRTAP7-1, CHAC2, ZC2HC1B, KIAA0408, CPB1, UBE2U,
RXFP1, KRTAP19-7, NUDT15, SMPDL3B, INCENP, LGALS8, TSPAN3, LAMP5, TBP, MORC1, RBM7, RNF128, SLC17A4, MRAP, CHGA, LRRTM4, ZC3H6, AMPD1, PLAC1, GBP7, HMOX2, IL12RB2, EPC1, MSR1, PPP1R21,
OTOGL, SGCA, OCIAD1, UGT1A1, RAB6C, RIOK2, PROCR, SEC23B, CHRFAM7A, IMPG2, OLFML3, GNB5, REG1A, ELMO2, PCDHGA9, FSHB, MCMDC2, MRAS, SNX24, RNASEL, LEMD3, SSB, MEP1A, CPA2, SPATA31A5,
SPATA31A6, GFRA1, KIAA0232, OR2K2, ANGPTL1, MMP12, SLC25A38, KCTD20, DCAF11, GMNC, OR4D11, LDLR, CNTNAP2, EQTN, PAQR3, PCDHGA3, MMRN1, CDH10, RBBP8, NECTIN3, ZFYVE9, FAAH2, NXPE3, ZBTB40, RFTN2,
ZNF621, TRIM2, TM4SF20, ZNF664, GRXCR2, WDR18, GORASP2, VN1R2, PHLDB2, SGCG, COPG1, COL4A2, PARP11, MNDA, IL3RA, LRRC37A3, OR5L2, RPA3, SPMIP11, HADHB, CSF2RA, BAZ2B, DEFB113, EIF4A2, OR13A1,
KRTAP3-2, PCSK2, DKK2, SMARCA2, ROCK2, STPG2, FUT8, RAC2, DGKB, LRRC9, PAGE2B, LYG1, OR2M4, LRIT3, ANGPTL7, DNAI3, XNDC1N, MYH13, PSKH2, DEFA1B, DEFA3, DEFA1, GLIPR1L1, OR5AK2, MIER3,
ARHGAP15, RARS1, ANKS4B, ZNF518A, TTLL3, MAT2B, TNFRSF19, IARS1, PSMA7, EVI5, BTN1A1, BAAT, ECT2L, MLPH, OR5A2, TNFSF13B, PKD2L2, DBR1, GIMAP4, NPIPB3, NPIPB4, SPATA31A1, FBXL7, KRTAP10-11, NSF,
CHL1, FAM187B, RRAGB, ZNF275, ARSG, MAGEA12, CSAG1, PRPS1L1, PCDHGA10, SHOC2, ITFG1, ZNF549, TRIM6-TRIM34, ZFX, COA6, DGUOK, INSIG1, RNF180, TMED10, ABCA8, GABRA2, SLC40A1, IL2RA, TRMU, ALDH8A1,
OR2J1, OR2T1, ARL6IP5, SMPX, TXNDC9, PCDHGB3, COX6B1, MGAM2, LY6S-AS1, SNRNP48, REEP3, CRIPT, SCN8A, ACSS3, MRPL44, ADH1B, LECT2, RRH, WFDC11, CCAR1, OR5K2, USP20, OR4C45, AGXT2, TLR8,
TYRP1, SEPTIN2, KCTD4, OR1J4, OR2T8, OR10A4, NCAPH, FAR1, DNAJC12, NUB1, PPARGC1A, VXN, ASAH2, JAM3, CTSV, DSPP, CFAP47, DMRTA1, ZNF391, NCKAP5, KIF14, GJA1, LINC02210-CRHR1, CHCHD2, CXCR1,
NRP2, GIMAP2, ADAT2, LGALS1, TJAP1, UGT2B11, FAM229B, SIN3B, TMEM52B, ZNF85, SPX, GSDMB, PRKAB1, SLC39A13-AS1, ZSWIM8, MSANTD5, ZNF500, PREX2, PCDHB4, SPINT1, CACNB3, OSTN, SNRK, TPD52L1, MYH14,
PNLIPRP3, FKBPL, EHBP1, OR4A47, REXO2, JMY, DMGDH, TRIM68, TFAP2B, RASL12, PCDHGA7, CBLN2, ABI3BP, OR52B4, CA9, IGFL2, PRDM7, DSG4, SEMG2, F9, SUZ12, PGLYRP2, TLR1, BMP5, RHOT1,
HVCN1, RSBN1L, ATAD2, OR2H2, ZNF713, SPESP1, OR10C1, CLASRP, POLR3E, CYLC2, IFNA1, CDC5L, OR1S1, CDH18, RECK, KRTAP20-2, RAB40A, XKR3, SMUG1, GPX6, RTCB, OR4E1, UNC13C, AFTPH, CATSPERG,
FOS, SGCZ, PSEN2, AMOTL1, SPATS2, AQP9, PBX1, HYAL4, PIWIL3, PPFIA4, SREK1IP1, DCSTAMP, RAB9B, PHYHD1, ERICH4, VSTM1, TAF4B, ZNF623, MYRIP, FOXP1, AMY2A, LPAR4, KLHL15, GABRA1, C1QTNF9,
SBDS, TGFB2, FBXO47, RIPOR1, TRIB3, FYRD1, TNMD, CXCL8, IFNG, OR8B3, ADAM22, MED12, IHO1, JCAD, PYDC2, GALNTL6, MAGEH1, ANKFN1, SULT1B1, TOPBP1, OR7A5, OR7C1, TCEANC, OR1N2, DAPK1,
LCA5, NPIPB7, USP50, EP300, CHRNA1, SERPINB11, TLCD4, PCDHGB1, KRTAP5-7, TTK, OR4F15, TOR1AIP1, TCEANC2, USH2A, DGAT2, KLK14, RGS20, ZNF554, SPDYE3, SPRY1, OR2W3, GMEB1, ZNF596, BDH1, ZNG1B,
MKRN2OS, CBL, OR2A5, PCDHGB4, FETUB, OR10A5, KIF20B, MBD3L2, LOC105378220, KIFAP3, ASIC5, CORO7-PAM16, FCRL5, GDF10, ACP3, GTF3C6, REP15, MBNL1, SLC24A5, PRH2, DEFB114, OR10H3, ATAD1, SMIM15, PDE6C,
A2M, TNFRSF1B, RAB33B, MEI4, TOM1L1, METTL17, HOXC6, CBLL1, GBA3, STAT1, CSE1L, PABPC5, SMARCAD1, ZNF681, TIMM9, KIAA0586, SWT1, YJU2, SNX12, IZUMO2, NBPF12, KRTAP4-12, LDLRAP1, RIMBP2, MARVELD2,
BUB3, BPIFB4, LRFN3, SH3BGRL2, PAX5, IFNB1, PCDHGB2, ZBTB9, CUTC, RHD, HOMEZ, TIPARP, OR3A2, TMED7, KRTAP21-2, MIS18BP1, DEFB105B, SLITRK5, UGT3A1, CASP5, PECAM1, MAPK8, DMTF1, BANF2, SIL1,
TRAPPC11, RWDD4, GAPT, PAK4, TSNAX-DT, IGSF6, POLR1B, LAIR2, VSTM2A, ARHGAP8, TAAR2, RNF220, OR1L6, OR56B2, PCDHB3, OR2A2, TBC1D23, ACSM6, TUBGCP5, ARMCX3, RPA4, TAS2R42, GPC6, NDUFA5, PCDHAC1,
AMELX, OR7E24, TRAF1, F7, TRIM22, LPA, SLC16A7, NUP35, KCNN4, GABRR2, WFDC13, CALM1, DTNA, GALNT3, ACTR10, CETP, RBMS3, TAFA2, ZNF224, ACTL8, ZNF474, ZNF475, HTR1E, PLA2G2D, RNF148,
ENTHD1, ART4, ASB11, ZDHHC2, CCDC159, CLRN2, SPTLC3, HIGD1C, PCDHB8, RPS27A, KASH5, PLPPR3, RHOJ, FGFBP2, GLIPR1, KRT24, ALS2, SUGCT, SLC7A13, CER1, FOLR3, SFTPA2, NIPAL4, COL3A1, HLA-DQB2,
BTG4, CNOT2, NOBOX, ODAM, CLPP, CEPT1, CYP2C19, TNKS2, GRIA2, KIR3DL2, ABCE1, HSD3B2, NICOL1, GSTA2, STAT4, KRTAP5-10, ZBTB33, ZPLD1, SLC6A16, OR5J2, ZNF90, OR51B6, ZCCHC4, TMEM33, ITGA6,
ITGBL1, C8B, GPR149, OR10H4, WDR44, SERPINB4, ACOX3, KRT12, UBE3C, PYDC5, SERTM2, EIPR1, ZNF486, ANKRD20A1, CPAMD8, TMEM17, KIAA1586, SLC6A13, PCDHB2, DYNLT3, PAGE2, WDR76, MFAP1, GATB, PXT1,
FZD9, MARCO, GPR6, IBSP, TMEM150B, CABCOCO1, DCPS, TRIM49B, ARHGEF28, SMR3A, TAF7L, PTMS, SLC14A2, KIR2DL3, STRIT1, DHX40, TTC36, MUC7, NGLY1, PAN3, FKBP7, ST18, OR2T7, PALS2, LALBA,
DOC2A, NOL6, SMIM18, SPATA31C1, F8, IRF1, SUCLA2, PTPRF, ZNF92, S1PR1, BCO1, PDCD6IP, ATP13A5, WTAP, SRPK2, GID8, DLX4, MTURN, FMO1, ZC3HC1, ZNF24, CREBL2, OR13C9, DDI2, ZNF765,
DUSP14, EFCAB8, CCDC22, GJE1, ITGAL, LRRC69, RBAK-RBAKDN, THBS2, FAM240A, SUMF2, MCF2, OR13G1, PSMD1, AGO3, PTPRB, TCF23, ADAM18, ANKRD22, DEFA4, OTX2, CLPSL2, AMHR2, KCNMB3, TRIM55, NME9,
GALNT1, CPNE2, RBM33-DT, MCCC2, CDRT4, COX7A2L, IL9, SSX4, HMGXB4, MAML2, UHMK1, SPDYE18, GPR18, HOXC12, AKR1B15, OR5AS1, MAPK7, ETAA1, GARIN2, MMP13, IDS, OR1J2, AS3MT, GFRAL, NAE1,
DYDC2, OR2T10, ZNF614, GPR82, EYA1, OR2T11, TMEM139, LMO7, CD200R1L, RBM46, YAP1, OR4C12, OR5B2, CD101, COX7A2, AIMP2, GPR141, ARHGEF7, RABGAP1, DYNAP, PSMC2, RNF212B, FAM25G, CROT, MAP1LC3C,
FGL2, VCPKMT, SKA3, SLC38A11, KRT27, METTL2A, MOCS2, LRRCC1, CLEC4A, LGMN, PCDHGA4, NXPE1, NLRP5, IL13RA2, RNASEH2B, SLC24A4, SETMAR, BCHE, SETD4, DUS4L, CCDC18, SEPTIN8, FGF7, RAB11A, RPL4,
SUPT20HL2, PPP1R12B, SPRY3, COL5A2, TAS2R9, CAPNS2, PDP2, FLG, ERCC6L2, TNPO1, ARTN, PLG, ACOT12, LDHB, SPATA31A7, GNE, SPRR2B, SNURF, PHYH, ASB14, B3GNT5, NPEPPS, PNISR, ALDH1L2, CTAGE8,
FBXO34, EID3, ITGA2, DHODH, LCOR, PACRGL, GDI2, PSPC1, HEPH, FBXO4, KRTAP20-1, DYNC2H1, PLPP6, MAGEB3, TRIM49D2, LAMB4, OR56B1, UGT8, NECAP1, MS4A7, MS4A14, TASOR2, RAG2, OR4F29, OR4F21,
OR4F16, CMKLR1, RPL38, TRMT11, SEL1L, SMIM30, SPEF1, HEXB, CMTM6, FUT9, OR2G2, MNS1, WNT16, P2RY12, BHMT, KRTAP19-4, SMR3B, HNRNPA1L2, IL18, OR2A12, ID4, USP30, SAMSN1, DMD, TSPAN6,
CPA5, NPL, KRTAP4-1, IFIT3, NOMO3, NOMO1, CYP26C1, OR51I2, AOAH, OR2F1, GUCY2F, GMNN, LAMA4, PCDHB10, RGPD1, SLC25A36, IL13RA1, EIF1, FKBP1B, WDCP, CHAF1B, FOXC2, PKHD1, PCDHB1, GDAP1,
MITD1, DDX18, PCDHB16, POU5F1B, ZWINT, RBP7, SHLD2, OR51L1, LIPI, KRTAP21-3, GOLGA6D, GOLGA6B, OR8S1, OOSP1, TAS2R46, TAS2R19, OR52D1, PLPPR5, AICDA, GKN2, LTBP1, TASP1, AKAP7, OR8K3, FGF16,
KLRC4, TCEAL4, NLE1, CBLL2, CELF1, NDUFS3, ANK2, MYH10, FNDC3A, SLC45A2, CCDC43, SORBS3, TASL, ZNF292, LGALS9, ZNF763, CCDC126, TAAR6, SGPP2, CD163, LELP1, SPACA1, SNX6, RNF43, MPG,
PEX5, KCNJ1, HOXD11, VPS41, TNFRSF13B, CLVS2, LMOD3, AGR2, BIRC5, PRXL2A, ABCG1, MPP7, TRAFD1, ECT2, GPR15, TERB2, SEMA6D, FAM110A, KLRF2, CYP2B6, CNGB3, MYBPC1, MRPS27, ABI1, TMEM156,
FZD6, SLC35A1, ZNF268, GSTA5, IRGM, FBXW8, SELE, CPAP, PARP15, TSR2, HNF1A, EHHADH, STX7, DCUN1D1, HTR3E, ZFPM2, EGLN2, OR2T35, CENPVL1, UTP4, CFAP68, TMSB10, PRDX5, TRIM42, TDRD3,
PLA2G4C, FBXW10, PRH1, TAS2R14, NECTIN4, ZBTB14, CRTAP, SS18L2, IL33, RPN2, EPS8, SPDYE8, FANCD2, TBC1D3I, TFEC, BSPH1, ZBTB38, GIPC3, MOV10L1, PWWP3A, SH3BP5, USP18, SIRPA, BPIFB1, CD2,
SCML4, SMIM31, KCTD15, POLR3G, KRTAP4-9, LOC100996750, ZNF880, IFNA2, ANKLE1, RAVER2, CMTM8, IFI27L2, ARHGAP11A-SCG5, OR13C3, KIFBP, ANKRD12, ACTR3B, KRTAP19-5, AARS2, MACIR, MANEA, CIRBP, CLTA, CDKN1B, SLC17A6,
OAS1, CTNNB1, SPRR2D, TTC21B, OR11L1, TMEM45A, STXBP3, TRIM77, DDR1, NT5M, SLF1, H2AL3, FATE1, ASCL3, GRM5, TBC1D22A, PFKFB2, PPP1R36, GRM8, GZMA, OR5D18, FAM114A2, MFAP3, PMPCB, KRTAP4-6,
PLAAT1, RAB27B, SLC1A4, KLHL20, GAA, ZNF221, TMEM71, C4BPA, NLGN1, GCG, CNTN5, SLC38A3, RNF138, LDHC, ZNF114, SYT9, RFC5, ASF1A, TLR10, AXIN1, PTPRA, WAS, PGCKA1, DIRAS3, CRISP2,
PIAS4, ALOX15B, SERPINA6, UBQLNL, CSNK2A2IP, SLC34A2, TRIM64B, PRNP, EXD2, SNRPN, PRR20G, PSMB6, RBM8A, TRPS1, LRTM3, ZNF217, PLA2G5, SERF1A, SERF1B, OR6P1, FLYWCH1, WWTR1, TEX12, BMP6, PCDHGB6,
PHOX2B, CD4, ETV2, UBAP2L, RPS9, XPR1, MPV17L, CAPN12, OR51V1, CCDC181, IL18R1, IFIT5, MOGAT1, EAPP, MYH15, CEP41, GRAP2, THUMPD3, TTPAL, ZNF678, NLGN4Y, LIX1L, PSMC1, CFHR3, ATG10,
KNSTRN, OR10P1, DDX5, CTRC, RD3L, EPGN, IGIP, CFHR2, SEMA6A, MLYCD, KLF17, TCEAL7, PLCB1, MSTN, FIG4, OLAH, ASB9, UBE2NL, LRRC17, FCRLB, OR2B6, JAKMIP2, LGSN, PCDHB13, CTR9,
CXCL11, OR10G7, CLDN12, PCDHB9, CA13, KRTAP13-4, PCDHB7, RFESD, ANXA2, SLC71A2, DGKH, ABHD12B, KRCC1, NPNT, DAZL, LYPLAL1, ZNF548, RPS21, SSPN, UBR3, DPYSL5, IL6, ZNF331, LYZ, SIRPG,
STAB2, SRARP, MARCKS, QRSL1, PCDHB14, SRRM5, ARRDC3, HLA-B, SUCLG1, FNDC3B, NCAM1, OR13C8, AKR1E2, YAE1, CLK3, XCL1, DNM1L, MS4A4E, CALHM4, GAPDHS, ERBIN, WDR49, PLIN4, MMP10, SLC61A1,
MYADM, SPRR2F, OR5AN1, PI4KB, RAB14, HAVCR1, ERI3, BCL2L2-PABPN1, CCDC70, DAPL1, ANKRD34C, RFC3, GUCA1ANB-GUCA1A, TSG101, MCU, CD274, FBXO40, GLT8D2, HCFC2, GPA33, SHROOM3, OLR1, BROX, HLA-DMB, GNG2,
H2AC7, POM121L12, GPR45, ZNF225, SPDL1, SDR42E2, NYAP2, MS4A13, SPATA31E1, LMBRD1, ATL1, COMMD3, AFF1, GCAT, ATP1B3, DTHD1, SPATA17, OR2H1, OR13C4, PDE12, NDUFAF1, PFKP, CASS4, GNAL, TRIQK,
SRD5A3, ITIH2, ELMOD3, NIT2, PHOSPHO2, CFAP210, PAMR1, RANBP3L, EIF4EBP2, ZNF577, HEATR9, IFNA6, PRPF38B, NOTO, FKBP1C, ZNF350, TINAG, SGMS2, SDCBP, TRIM39, FERRY3, CLEC3A, PIMREG, ZRANB1, SPICP3,
OR2J3, PKD1L3, ZNF804B, UNC119B, OR4K5, GPR19, NDUFS4, WASH8P, KCNJ12, CPSF6, PRPF4, CDC26, CDY1B, CDY2B, NBDY, TMEM88, KAT14, MORF4L2, ZBED8, ANTXRL, TM9SF4, DCDC2, CLRN1, PRIMPOL, ASXL1,
ZNF431, SMIM23, VPS52, RPS18, RASSF3, OR10Z1, BRMS1L, HMHB1, PCDHGA1, DEFB110, PLSCR5, SPINK14, AZIN1, GARIN6, DPP10, PMF1-BGLAP, TRIM26, TOMM20L, PRDM9, NPIPB8, CCP110, VWA2, CD84, PCYOX1, ZNF439,
ZFC3H1, KRTAP27-1, PXYLP1, MYT1L, ZC3H8, GMCL1, NAGK, KRTAP9-2, OR4D1, CHPT1, BCAS2, ANXA13, KRTAP1-5, CABS1, BIRC3, SPRR5, SMCO1, ETNK1, NRG1, RSL24D1, FANCB, SRI, GEMIN2, SLC39A13, PGBD2,
CCM2, MTG1, DDX46, ZNF35, NAA50, ATP6V1A, DEFB121, IL26, CCDC91, HTR2B, CCDC68, CDKAL1, L3MBTL3, SPECC1, OR52I1, ERP27, KCNJ6, CAPN7, KLHL31, AP4S1, LYPD6, GPR183, ZSCAN5C, ANKRD37, MYH2,
DBF4B, GHR, CKAP4, CCL19, SLC23A1, MAGEA2B, CDK10, EBLN2, OR1C1, LRGUK, AFM, PNKD, ZRANB2, IFIT2, ZNF710, EFL1, SPINK6, IQCJ-SCHIP1, SPRR2E, FAM234B, LACC1, SCGN, ARMH2, CELF2, NTS,
OTULIN-DT, PDE6G, POGZ, MS4A1, NOXRED1, TAS2R40, PALLD, CXCL5, SCG3, AMZ2, PPP4C, SIPA1L2, MRPS10, NXT2, GADL1, PHC1, UMPS, DYNC1I1, TSACC, EFNA5, GPR171, EIF3F, SLC16A9, MELK, TPST2,
TAGAP, KCNE2, DDIAS, INSL4, PRKG1, FGL1, TGM5, NAB1, SLC19A1, MYSM1, RNFT1, NADK, KCNJ2, ARG2, OR51E2, OR51C1, VANGL1, IFT172, LUZP2, SPATA31C2, TVP23C-CDRT4, TMEM117, EIF4B, KCND2, BDNF,
BUB1, ALDH1A1, TNFSF15, USP33, YPEL5, SIKE1, UTP14C, OR4D10, FOXD4L1, CYP3A43, TACO1, SMC4, FOXB1, BACC1, FRMD8, RPS6KA1, YIPF5, SCEL, PRKAR2B, CD5, USP45, RFPL4AL1, DNAJB13, MYH1, ATP5PO,
SDR16C5, RNASE11, METTL2B, E2F4, SPACA6, YTHDF2, XAGE5, ABRACL, ZNF714, OR13F1, GABRR3, YTHDF3, PIAS1, ATOH1, TMEM63C, LRRD1, HLA-DOB, PCDHB15, SOD3, MFN1, SLC4A4, OR51Q1, SMLR1, HELT, SPDYE13,
TNKS, CALHM6, PRAMEF14, PRAMEF13, MSRB2, SCHIP1, POLR3B, FOXR2, APOL1, CUL1, XDH, KCTD6, CCR5AS, TEX47, ASB5, CD33, TPH1, SWI5, NDST4, NEO1, USP47, FCRL1, MTRFR, ALG14, TBC1D8,
CNOT11, TRDN, PDPN, GTF2E1, RPL15, STK17B, UBE2E3, ANKRD6, FAM240B, ARHGEF9, HNRNPCL4, CCDC196, MARCHF7, ZFHX3, RAPGEF4, HINT3, PRKCB, ATXN3L, EFCAB5, TXNL4A, MDFI, OR2A7, SETDB1, OVCH2, HSFX3,
DEFB4B, ZNF17, GOSR2, IGSF23, EDA, AIM2, DUSP12, GARIN4, GOLT1B, RECQL, STEAP1, PCDHB6, MRPL57, NEIL3, DDX59-AS1, CUL2, CUL4B, SLC22A1, H3-3A, LYVE1, OR5A1, OR4M1, NUP155, TSHZ2, OR10J5
